Rad51B-Rad51C-Rad51D-XRCC2 complex
Gallus gallus, Gene Ontology annotations

A DNA recombinase mediator complex that contains the Rad51 paralogs RAD51B, RAD51C, RAD51D, and XRCC2, or orthologs thereof.

Identifier: GO:0033063
Synonyms: BCDX2 complex
Parent terms: is a DNA recombinase mediator complex; is a nuclear protein-containing complex
Aspect: cellular component
Evidence codes: IBA biological aspect of ancestor; IEA electronic annotation

Genes annotated directly (4):
- RAD51D (RAD51 paralog D): part of, IBA; IEA
- XRCC2 (X-ray repair cross complementing 2): part of, IEA; IBA
- RAD51C (RAD51 paralog C): part of, IBA
- RAD51B (RAD51 paralog B): part of, IEA; IBA
